hypomyelinating leukodystrophy 7
Drosophila melanogaster, Alliance of Genome Resources disease annotations

A hypomyelinating leukodystrophy characterized by autosomal recessive inheritance of hildhood onset of progressive motor decline manifest as spasticity, ataxia, tremor, and cerebellar signs, as well as mild cognitive regression that has material basis in homozygous or compound heterozygous mutation in the POLR3A gene on chromosome 10q22.

Identifier: DOID:0060794
Synonyms: 4H leukodystrophy 1; 4H syndrome; ADDH; ataxia, delayed dentition, and hypomyelination; ataxia-delayed dentition-hypomyelination syndrome; odontoleukodystrophy; dentoleukoencephalopathy
Parent terms: is a autosomal recessive disease; is a hypomyelinating leukodystrophy; is a anodontia; is a hypogonadism; is a Ataxia
Evidence codes: IEA electronic annotation

Associated genes (1):
- Polr3A (RNA polymerase III subunit A): implicated via orthology, IEA based on POLR3A (Hsa), Polr3a (Mmu), RPO31 (Sce)
